Gene list: arterial stenosis
Species: Homo sapiens
Database: Harmonizome dataset GWASdb SNP-Phenotype Associations
Description: Narrowing or constriction of the inner surface (lumen) of an artery. (Human Phenotype Ontology, HP_0100545)
Link: http://jjwanglab.org/gwasdb/gwasdb2/gwasdb2/go_trait/HP:0100545
Set type: phenotype
Association: gene-phenotype associations by manual GWAS curation
Measurement: genetic association by data aggregation from genome-wide association and other genetic association studies

Genes (1785):
LIPA, ICAM1, CETP, CDKN2B-AS1, ICAM5, HPR, APOC1, ABO, LDLR, ABCG8, APOE, S1PR2, MRPL4, PCSK9, CFH, KCNQ1, AGXT2, DDAH1, ALDH2, TCF7L2, PPM1E, PLPP3, ZC3HC1, PHACTR1, ATXN2,
LIPC, SH2B3, LPA, ICAM3, PSMA4, PLA2G3, CDKAL1, NT5C2, PDE4A, CELSR2, HECTD4, RNF43, DNAJC21, PIGQ, NVL, ZC3H3, COL4A2, ADAMTS7, BRAP, TCF21, DNAJC6, SERPINE1, LRPAP1, CSK, BTN2A1,
CNNM2, RAD50, LPL, UBE2Z, PSMB4, JPH3, APOB, CUL9, OSGIN1, VOPP1, CCT2, NCOR2, HMGCR, HHIPL1, MRAS, SORCS2, TRDMT1, CHRNA3, TRAPPC9, SMARCA4, GLT1D1, TOMM40, ERGIC1, MIA3, SMG6,
WDR12, COL13A1, LARGE2, RAVER1, TCF25, NAA25, CST2, CXCL12, LTBP2, PTPRN2, BRIX1, MYL2, FTO, CPLX2, IVD, ABCA1, UHRF1, UBE2Q2P1, TPTE2, LZTR1, TAF4, ANKS1A, CDH13, TSPAN9, DIDO1,
RELA, SPTBN4, RAD1, CDC37, ALDH1L1, SBF1, NUTF2, IGF2BP2, STK32B, ITPK1, ABCG2, NUP210, PTPRD, TSBP1, TRIM65, FUT7, ACSS1, ARVCF, CNTNAP2, TFF1, EMC8, TTC23L, MARCHF10, GCKR, TRIM37,
FHIT, DLG2, IRF5, GALNT2, ULK4, ZFHX3, CLEC16A, MCCC2, IL33R, JAZF1, ILF3, EIF2AK1, KCNMA1, PITRM1, ADTRP, MTHFR, ARHGAP24, GRID2, SMOC2, SPTBN5, FADS2, PML, UGGT2, ROBO1, FADS1,
ITPKC, ADCY8, PNPLA3, SEMA5A, ABCC1, SMG8, ADAMTS9-AS2, ST6GALNAC3, LAMA3, ITPR3, LINC00240, MPO, GPSM3, IRF8, JCAD, BLK, ZNF204P, OSBPL10, WNK2, SLC17A4, ATP2B1, CP, ADAM17, TTC7A, TRIM47,
ERBB4, ZPR1, CUX2, PAPPA2, PRDM16, THSD4, ACAD10, KCNJ11, PCSK5, ZNF536, FCGR2A, ATP8B1, SLCO3A1, PEBP4, FBN2, SLC7A8, ASAP2, KCTD10, CYP17A1, PCNX2, PRKAB1, CARMIL1, SOX5, LY6G6F, BMAL1,
SLC25A45, FRRS1L, LRCH1, ANO3, ASIC2, GLIS1, AKAP13, IL1RAP, MAPKAP1, SRRM4, SNX29, ABCG5, TTC39B, ZSCAN31, ERC2, SYDE2, ADGRB3, PTPN11, BTN3A3, LOC285692, SGCZ, HS3ST2, C2, CAMTA1, EPB41L4B,
SKIC2, MSRA, MTHFD1, DAB1, BCL10, SVEP1, KIF12, FNDC3B, ATXN1, HNF4A, PPARD, KIF26B, HCG18, CASC15, ZNF165, CABCOCO1, LPAL2, THADA, SLC22A3, ARL15, NCAM1, SCAND3, HCN4, TMEM71, BIN1,
ACO1, TYK2, SORBS2, TNR, SLCO1B1, PLEKHA7, FOXP1, GRIN2A, SGK1, SLC12A9, LOC554223, NFATC1, OAS3, CCDC63, TRIP6, NAV2, TTC41P, HLA-F-AS1, POLR3B, ARNT2, BCAN, RBFOX1, FOXN3, FSTL4, GRM7,
TP73, NPAS3, PCIF1, SLC24A5, CTNNA3, PTGDR, TRAFD1, CDH4, CNTN4, TMEM26, BUD13, MACROD2, DNAH11, MCC, MYO6, ROBO2, WBP2, HCG9, GPR160, PREX1, ADAMTSL1, TRPM1, CPNE4, LINGO2, NOTCH4,
PLCD3, CACNB2, WFS1, LOC157273, CNTN1, CSMD3, IP6K3, DCC, MPPED2, ABL1, DNMT3B, CLMN, KCNN2, SUGP1, ARHGAP44, PLCG2, PSKH1, SEMA3D, MEGF11, PHACTR2, NDST1, BCAS1, DPEP3, CENPU, MTHFD1L,
BCAP29, IGSF21, GALM, GPN1, PROCR, ADARB2, PIEZO1, ABI3BP, MAD1L1, NOTCH2, SIRPB2, NR1H3, C1orf52, IFT172, MARCHF1, GLIS3, RGS12, RBMS3, PDE8A, SLC17A3, COL11A2, ZNF512, SEPTIN9, CFAP77, CDKN2B,
MTHFS, SRRT, ACKR1, LHFPL3, WWOX, PRDM15, DPEP2, BTN2A2, SLC35F5, MECOM, SLC30A8, SPAG16, ATL1, SPATA31H1, PPARG, CA10, ZNF664-RFLNA, KLHL29, SCN2A, UNC5C, TRIO, FMNL2, PHACTR3, PTGFR, LOC646626,
ALOX5, MBP, SIRPA, EPB41L2, CR1L, SMAD3, LOC339975, HJV, ASB18, AR, KCNIP4, APOA5, TMEM132D, HDAC4, HLA-DOA, ARL6IP6, PATJ, GTF3C2, COL14A1, TECRL, SLC22A1, ATP5MF, ZSCAN25, BUD31, SORCS3,
SLC5A4, NXPE1, KIAA0319, CEP162, NFATC2, DIAPH3, ASTN2, PLXNA4, PHF20L1, VWF, MED30, MIAT, DNAJC5B, HNF1A, DOCK9, HLA-DRA, FILIP1L, PLXNA2, NLRC5, FLT1, RNF130, SPSB4, C1GALT1, PDCD11, ITIH3,
LDLRAD3, ABHD2, IL6R, MUCL3, COL24A1, LDB2, FNDC1, AGAP1, RPH3A, TMEM163, GALNT7, MRAP2, CHRDL1, DNM2, NALF1, LOC100131289, SGCD, GCOM1, NAALADL2, PECAM1, CISD2, WDR36, HAVCR2, NIBAN2, TRIM31,
SNAPC4, CADPS, TG, FAM107B, DNM3, NUDT14, NAA40, MCTP2, SPEF2, PAPSS1, GSR, EEF1DP3, TMPRSS4, PPP1R10, CIMAP2, PKD1L2, NBEAL1, FMN2, RNF103-CHMP3, BTD, PELI1, SLC39A13, A2ML1, PDGFRL, CDKN2A,
BCAT1, CLEC3A, SUSD1, ZNF655, PTCD1, GXYLT2, CRPPA, TFCP2, DLC1, ATP9A, ST8SIA3, SLC10A7, TMEM233, TANC2, FBF1, ZNF717, MLIP, SULF2, ARL3, CD40, SEZ6L, ZCCHC24, TNXB, TRAPPC11, ARHGAP25,
PDGFD, LITAF, ZNF101, BLOC1S5-TXNDC5, NUP50, SYCP2L, PRKCA, CELA2A, AFG2A, OLFM4, LRP2, ACSL3, RYR2, LTA, H2BC5, TYR, SOCS6, LRRC28, OFCC1, ZNF264, CASK, RIMS2, KCNK3, SERPINI1, ARMH3,
GALNT13, KCNK13, LAMC2, TNIK, HAL, APOC1P1, PNPLA1, TNRC6B, CYP1B1-AS1, MRPL38, FAM13A, OPTC, CASD1, DNM1, YWHAQ, AFF3, TMEM181, CACNA2D4, TMPRSS15, MYO16, NUCKS1, C10orf90, PMF1, DOCK6, ST3GAL4,
CASZ1, OPRM1, SPATA7, ALDH5A1, RBM47, UNC13D, CNGB3, DOCK4, NCK2, NNT, TMEFF2, POTEA, SLC28A3, NECTIN2, PTPN13, COBLL1, LRP6, ZFPM2, CACNA2D1, FNDC4, NUMB, COL25A1, DTNB, CSMD1, CNTNAP5,
WDR33, LPAR3, COL26A1, BHMT, HLA-DQB2, SPTLC1, TLL1, VIL1, DELEC1, RAB4B, PRIM2, SMC5, RAPGEF1, PTPRT, LRRC55, RAI14, GPC6, HIGD1C, FN1, PLD5, SEMA6D, LRP1B, UTP20, FURIN, BTBD1,
LOC285627, EPHA6, MCOLN2, SUFU, FUT9, ZFP14, ARFGEF3, MCF2L, AKAP6, SUCLG1, LUZP2, PDE1C, LOC100130301, SNTG2, CAPS2, EDC4, DOCK7, PYGB, MSI2, EPC1, CDH9, SLC1A1, KCNQ3, UMODL1, BLTP2,
CCDC3, SLC18A1, CYP4F2, LRP5, HLA-DOB, SLC4A1AP, IAH1, PRMT8, RASGRP4, CTNNA2, TPTE2P1, PROCA1, SNRPA, PUM3, ZNF366, SHC4, LOC100287329, IGSF5, NRG1, ATXN3, PLEKHO2, TFPI, SF3A1, PPM1L, PXDNL,
SLC5A9, MAGI1, SPRR2B, KLHL3, BAG6, DDX60L, BTLA, FGD5, CLCN3, STYK1, NIN, CENPQ, EMID1, EBF2, LINC00474, SPG7, ENTREP2, EYA4, STAB2, ZNF783, GRM4, ABCB5, ACOX1, IQCK, MYRF,
HOTTIP, RPA3, TTC9, BCAS4, TSG1, NLRP9, GABRA1, UBE4B, ANTXR1, RGS13, DDX56, ITIH1, PSMD14, ARSB, PRKG1, ABLIM2, MLXIPL, GRM3, BABAM2, EIF2B4, PPM1G, AKT3, LGI2, SNX18, PROKR2,
PREP, ZNF513, DCPS, KIF16B, CALHM1, NRBP1, SNX17, AMZ2P1, LHFPL6, EPHB1, GRIA4, FBXL7, PSORS1C1, SLC39A8, TPRG1, PARVG, IBTK, OR5V1, APOLTP, VGLL4, REST, ACTR1A, GPRC5B, CEP128, PLPP4,
IGF1, DNAJC13, PPT2, CDK17, MEF2A, DGCR2, RASSF3, TMEM258, HADHA, PLXDC2, PHLDB2, CHDH, STYXL2, MKLN1, FAM114A1, PZP, CARINH, TRMT9B, FANK1, ZBBX, MCF2L2, ROR2, ACTN1, HLA-DQA2, HHAT,
GPR158, ALK, RBP2, KAT2B, LINC01600, DDX20, ANO6, TOP1, KAZN, RBBP4, SYN3, TRIB2, SLC26A9, SH3BP4, ELOVL5, NRXN3, UQCC2, SLC68A1, PPP1R36, LSAMP, GAD2, DCHS1, ZC3H11D, MTBP, NUMBL,
IL16, SACK1B, OTOG, MICA, IGF1R, EGFEM1P, BACH2, ASB2, SORCS1, RIMS1, GABRG3, ZMAT4, LGR5, ZNF423, SETD5, CHL1, GUCY2D, SLC6A5, COL23A1, SORBS1, FEN1, LRRC49, STOML3, SIK2, SETBP1,
LEPROTL1, PTN, HOMER1, RALYL, UNC5B, FOXP2, C6orf47, TENM2, MYEF2, PRKN, CTR9, SLC9A9, KCNQ5, ANKRD36B, SCHIP1, BCL2L2, LOC284395, RELN, ZNF334, RAX, DTNA, KCTD16, IL4R, XPNPEP1, PTPRG,
ANK1, GDNF, MMS22L, HNF4G, ST3GAL3, RDH16, TPCN2, BBX, C4orf33, MTMR2, UBA2, SLC22A23, LOC100507424, GABRR1, NRDE2, TTC1, SULF1, TTC27, ATP10D, JPH2, MMUT, RBM20, EGLN2, SLC38A4, NYAP2,
CNTN3, KHDC1L, KDM4B, NUP93, CALD1, SHROOM3, TRIM9, PDK4, CLNK, MYRIP, LOC100506289, RGS7, ZBTB16, BARD1, SPMAP2L, TRIM27, CADM1, TFEB, DEF6, PPP2R2C, MINDY4, ST8SIA1, LY86, AURKC, GABBR2,
HS6ST3, TEAD3, ILDR2, FAM187B, ARHGEF4, GALNTL6, MAP4K3, HEG1, C9orf72, DMGDH, NAV3, HCG27, KIAA0825, CMBL, DLK1, PLEKHG1, PLXDC1, LOC100507291, ARHGAP20, CLASP1, NLRP11, KIRREL3, CDSN, PDE9A, SPATA17,
MATN2, AMPD3, DGKI, SLC2A14, PARVA, CLVS2, ACOT11, CD59, KIZ, GAB1, DHX57, GRID1, LRRC74A, TAP1, ARPP21, SCD5, ERAP1, FYN, VANGL1, SOSTDC1, GEMIN6, MAP3K1, SPRR2D, HEPACAM2, CELF2,
TPTE2P6, INKA2, LRRC20, APBB2, CACNA1I, PDGFRA, OXTR, HCG23, KPNA5, ADGRG5, TOR1A, DNER, BMPER, SPRR1B, ITPR2, BLNK, SMYD4, TBL2, GNG12, SLC25A44, THAP10, PIGN, DLGAP1, PNKD, LINC00578,
UBA6, ALDH1A2, HGSNAT, C1orf21, CDH6, PPP1R18, HNRNPA3, TBC1D8, NRXN2, HLCS, MSH5, ATP8B4, PACRG, TBXAS1, PLB1, PTPRE, ICA1L, UBE2K, PRICKLE2, CNRIP1, PDE11A, SRGAP3, GNA13, TULP1, PTPN4,
ABCC9, MAPK9, LRRC43, SAMM50, ADGRD1, STAU2, BAZ1B, SP140, LMO1, RALGPS1, CCDC60, TMEM169, DOCK2, HEATR5B, IGFBP7, SGCG, BCL2L11, STK35, PSMD11, KCNK2, NCOA2, COL5A3, PDE10A, ADGRV1, PCCA,
GPAT4, SUGCT, ZNF217, CCT5, ASRGL1, THRB, SERINC5, PRICKLE1, XRCC5, USP6NL, GMDS, LDAF1, DOK6, GPC5, CCDC6, ADAM28, DIRAS2, CORIN, MB, L3MBTL4, CDH11, ANK3, TMEM165, PAK5, DENND1B,
CALCRL, UST, TNNT2, PPM1H, C5orf34, FLOT1, KIRREL1, GRAP2, LINC01630, DENND1A, VWC2L, PIGR, ARHGAP42, BMPR1B, FSTL5, MRTFA, MED27, HOOK3, DDX55, PPP1R13B, MBL2, CARM1, FHOD3, HDAC9, EBF1,
TUBD1, STC1, PRR5L, CHSY3, SCGN, PARVB, LOC100505938, PTPRZ1, TM4SF4, MTCH2, TANC1, FAM241B, LOC100507462, ATE1, DHX32, C19orf38, OAS2, ZNF385B, PHGDH, FOXK1, STK33, IGF2, LOC100507195, PLA2G4C, PCGF6,
LINC00470, ST6GAL2, SLIT1, TIMELESS, PKNOX1, ART1, LINC00507, MAGI2, IFI27L1, ST8SIA4, VPS50, SLC25A37, ZBP1, CCDC68, CREB3L2, LOC100131347, ABCA4, AGXT, SMOC1, LRMDA, CDH2, JAKMIP2, EPDR1, TNFAIP6, LINC00343,
HUNK, TMC1, FAM184A, FBXO40, TOR1B, CTNNAL1, THAP2, NELL1, DCUN1D2, ATF6B, METTL15, SFMBT1, DYNLT5, GADL1, COLGALT2, KLHDC7A, GBE1, TMEM245, E2F1, SH3PXD2A, GRM8, CARD10, TMOD1, LARP6, LRRTM4,
SRSF7, CARF, FGD6, BNC1, SPEG, HACD4, RBM18, WDR49, SH2D4A, DOCK1, ANLN, CMAHP, CNTN6, FAM149A, CAMK1D, ARHGAP6, CLEC4A, ELP1, NCOA5, KDM1B, SMYD3, AK9, UBASH3A, MIOS, PCGEM1,
PHRF1, FARP2, KLC1, DRD2, CORO7, RPA1, EFEMP1, MAB21L4, LOC100288974, TCTN3, AKNA, MEIS2, TEX36, CBFA2T2, WASF3, KCNN3, TMEM8B, CMIP, C8orf34, DCAF5, LCT, ZNF580, CWC27, RHBDD1, LAMP1,
ALDH9A1, PIK3R6, COL1A2, MEOX2, FGFR1, BFSP1, SLC6A6, AUTS2, KLHDC10, CELSR1, CABS1, EIPR1, POU4F3, SYT14, GARNL3, EPB41L4A, GYPA, DSCAML1, LOC100129636, CASP9, IL33, HCG26, GPLD1, CMC1, XRN2,
EVA1C, HAND2-AS1, LINC00558, TRIM40, PDIA3, DPP4, STAT5B, BID, KLHL8, TP53BP1, SORL1, MCTP1, ADARB1, STX8, TUSC3, DDX39B, ABRACL, NFKBIL1, TMPRSS6, BRINP3, DHRS12, RSRP1, SDC2, AKR1C8, TRPM3,
DCST1, GPHN, ERN1, PGBD1, SUPT3H, GNAL, NOS3, NQO1, AFF1, PLEKHM3, ADAMTSL3, PIP4K2A, TIMP2, EDNRA, CACNA1C, PDE6C, LRRK2, PSMB9, EYS, CPNE5, MICAL2, WDFY2, ZNF311, ESR1, TM6SF1,
FLNB, PRKCE, CEP112, MAGI3, CCDC186, HFE, RFX2, NRG4, ANKRD42, MMP20, TGFB3, SEMA3A, PCSK2, MIR99AHG, INS-IGF2, SLC8A3, MYO1D, PVT1, SACK1F, LOC643339, SMPD1, ADAMTS3, CATSPER2, WDR76, TGM7,
GLI3, MEF2C, PLAUR, WDR7, LOC645177, RAD54L, PPP2R5C, DHX16, METTL16, P2RY6, CHST3, AGBL1, SUSD5, NRM, PKHD1L1, LAMA2, COMMD1, METTL24, RBMS1, PAX5, RAP1GAP, MPZ, LCMT2, HDGFL3, ACBD3,
HLA-DMB, AQP10, FAM124B, STIM1, CDH8, WRN, PSMB8, CISD1, NOX4, GRK5, UCP1, ABCC13, DOCK5, TF, ZDHHC23, PSMF1, ALPK1, ECSIT, UTS2B, SLIT3, PCMTD1, ITGB1BP1, MON2, ZSCAN29, POLR1H,
MUC22, LDLRAD4, ANKRD6, RSPH1, KPNA7, POU6F2, ZMYND11, POLG, RASL10B, LNX2, UBD, TTLL6, LPCAT1, SEC11C, NUAK1, PDK1, TAFA2, CYP4F11, STOX2, EHMT2, ACOXL, ZDHHC14, GUCY1A2, C5, COL22A1,
HECW2, JARID2, LMOD1, TESMIN, DHX37, INSC, PARM1, POLR1HASP, PRKCQ, ADORA2B, OSTF1, LOXHD1, MACF1, USP44, FMN1, HMGXB4, KSR2, CUX1, ADAM19, CD163, PBX1, LOC100506851, MDGA2, TOP3B, AKR1C3,
HMGCLL1, SH2D5, LINC02393, MAML2, TMEM232, LUZP1, PAPLN, RING1, DEMA1, RIPOR2, CC2D2A, TH, PCAT4, JHY, CFB, CCDC170, CASQ2, ARSG, PEX13, CYP4F12, CDH23, DYM, ADGRL4, PCYOX1, DAAM1,
KRT80, NHERF1, CSF2RB, NTRK2, NR1I2, TEAD4, ITGA9, PTPRS, CALCR, FER, NAT1, MYT1L, EIF4E3, PLEKHA3, IL40, DPYD, GRIP1, XRCC1, RNF123, HNF1B, KDR, LOC400794, HMCN2, SEC22B, CALN1,
HAPLN1, TRIM32, USP10, CD276, NR3C2, NTRK3, VSTM4, LLGL2, MINDY2, TBC1D9, TTC28-AS1, RORB, ENPP4, RAB20, DAW1, PLOD1, GABRP, VPS4B, EIF4G3, LARGE1, EVC2, ANGPTL4, PPFIA2, FKBP5, LOC284294,
GJB2, TTC19, TSC22D1, BTBD9, SH3RF2, HMGA2, P3H2, ACOT12, PDE4D, SLC13A1, TMEM213, PCDH7, IL5RA, RHOT2, SLC25A21, TAFA5, SDK1, KRT4, LRRC8D, XIRP2, SELP, COBL, KLF7, NR2C1, KIF2B,
NLGN1, KCNV1, TRIM10, MAP3K14, LRBA, CNIH3, ZNF784, CTNND2, SYNPR, SH3GL3, F13A1, GTF2A1L, NOS1AP, LHFPL2, LOC728755, GAL, HLF, SULT1B1, RCSD1, ROR1, ZNF664, NDUFA10, CMTR1, ATP2B2, HSP90AA6P,
CELF3, ATP6V0D1, SYNPO2, TRIM39, CPT2, ZNF182, PLEKHD1, COL6A6, SLC2A8, LOC283038, GAS7, CLIP1, ANKS1B, IPMK, FOXO3, TPGS1, ABCG1, SHPK, ADD1, MTUS1, MYO18B, LRRC4C, CERS6, ADAMTS6, COL4A1,
NRIP1, PSD3, HPCAL4, INAVA, WHR1, PDE3A, DHCR7, LRRC27, ILDR1, HSD17B12, GPX5, ADK, CRB1, PTPRM, CYP19A1, CACNG2, TAB2, GLDC, CUBN, VAMP8, SNRPN, PCDHB7, EXT1, CRADD, MAPKAPK3,
CASR, USP24, KNTC1, NRSN1, ESR2, ABCB11, ZSWIM6, PRELID2, EFR3A, TSPAN5, UBA3, LEMD1, MTUS2, OSBPL6, PDGFC, BCAR3, ST8SIA2, CRACR2A, SNAPC3, LOC339862, ENPP5, TMEM238, RNF182, SERGEF, SFTA2,
SLC31A1, TADA2A, HSD17B14, ZCWPW2, NEBL, NRXN1, FGGY, RBPMS, FGF7, SLC4A2, MYH11, TBC1D4, ZDHHC7, LGALS3BP, PRR5, LYRM4, MFAP2, HRH2, KCNB2, ZNF83, OR56A4, ARHGAP8, NCS1, LOC100505921, ATP8A1,
LGI1, SERPINF1, PCCB, KIF6, NLRP1, OPCML, IGF2R, TOX, RORA, C6orf15, TMEM132C, TBC1D22A, KCNK17, SPTB, SLC6A1, QTGAL, MYOF, FLJ45872, TDRD1, EDNRB, ASPH, SLC44A4, GRIA1, MTMR9LP, PRPSAP1,
ATP6V0D2, LOC646762, RBM7, NFIA, NCALD, MTURN, VCL, OTOP1, DOP1B, SLC35F3, CNTN5, PRKCB, GPR65, ZFAND3, BANK1, ADPRHL1, ATP6V1H, NFKB1, SCARA3, MYO3B, CLRN1-AS1, MAST4, CNTNAP1, DMD, CDCP1,
FREM1, P2RX4, KCNB1, ELMO1, BACE2, UGT2A3, ITGA4, SMPD3, FXYD6, WNK1, POC1B, F2RL1, SIRAL1, TTLL12, ARHGEF28, IRAG2, FKBP15, CYFIP2, CCSER1, AMPH, ITGA8, TMEM131L, QRICH2, BCL2, EDN1,
CDCP2, RAB22A, MYO10, PDZRN3, THPO, AUH, IFT74, TSHZ2, SCCPDH, GALK2, TNS1, IL10, FDFT1, MAGOH, ADORA3, EDIL3, PLEKHA2, FAM167A, CD247, LGR4, RASGEF1A, TRIM29, AIG1, PDGFB, MUSK,
LSM11, USH2A, MIDEAS, AOAH, COL9A1, TGM4, TGM5, PRKAG2, SYNE3, MCM5, STON1-GTF2A1L, JMJD1C, CYP24A1, INSR, EVA1A, NKAIN2, SRI, TSHR, PLPPR5, HTR1E, TNS3, TAP2, MFN2, NXPE4, C4orf54,
NCAM2, NRG3, FRMD3, TAFA1, IKBIP, VARS2, TNF, DCLK2, DIP2C, SCG5, CFAP126, B9D2, ADRA1A, LINC00536, TGFB1, GLP2R, FMOD, UNC79, ETS1, WWP2, GNAS, CFAP44, NPAS2, TRPV6, NKD1,
SLC17A1, CDRT4, ITIH5, GALNT10, NKAIN1, GFPT2, CACNB4, SRP72, MMP24, CLCA2, DGKB, CD200, CRYZ, DEFB125, ATP10B, SLCO1C1, SLC27A2, GP6, CACNA2D3, MAP2K6, GLCE, YES1, CRTAM, WRNIP1, SEMA5B,
WNT3, EFL1, APCDD1, MYO1F, LOC643542, TUB, EPHB6, PPP4R1L, FOXN4, PCDH15
